# DAPHNORIN

Organism: Homo sapiens
Source: DGIdb

Targets (7):
- DNMT1 (DNA methyltransferase 1): DTC
- GLS (glutaminase): DTC
- L3MBTL1 (L3MBTL histone methyl-lysine binding protein 1): DTC
- POLH (DNA polymerase eta): DTC
- POLI (DNA polymerase iota): DTC
- POLK (DNA polymerase kappa): DTC
- TDP1 (tyrosyl-DNA phosphodiesterase 1): DTC
